G protein-coupled serotonin receptor signaling pathway
Homo sapiens, Harmonizome dataset GO Biological Process Annotations 2023

Link: http://amigo.geneontology.org/amigo/term/GO_0098664
Set type: biological process
Association: gene-biological process associations from curated gene annotations
Measurement: association by literature curation

Genes (10):
DRD4, HTR1A, HTR1B, HTR1D, HTR1E, HTR1F, HTR2A, HTR2B, HTR2C, HTR5A
